Organism: Danio rerio
Source: FishEnrichr library GO Biological Process 2018
Set type: genes annotated to a Gene Ontology biological process

Genes (10):
- cdk12 (cyclin dependent kinase 12)
- cdk13 (cyclin dependent kinase 13)
- cdk9 (cyclin dependent kinase 9)
- elof1 (elongation factor 1)
- elp2 (elongator acetyltransferase complex subunit 2)
- pbrm1 (polybromo 1)
- pbrm1l (polybromo 1, like)
- pcid2 (PCI domain containing 2)
- supt16h (SPT16 homolog, facilitates chromatin remodeling subunit)
- supt5h (SPT5 homolog, DSIF elongation factor subunit)

Gene set: DNA-templated transcription, elongation (GO:0006354)
